# clathrin coat of trans-Golgi network vesicle

Organism: Candida dubliniensis CD36
Source: Gene Ontology annotations
Aspect: cellular component
Evidence codes: IEA electronic annotation

A clathrin coat found on a vesicle of the trans-Golgi network.

Genes annotated directly (2):
- CHC1 (clathrin heavy chain): part of, IEA
- CLC1 (Clc1p): part of, IEA

Identifier: GO:0030130
Synonyms: clathrin coat of TGN vesicle
Parent terms: is a clathrin vesicle coat; part of Golgi apparatus; part of trans-Golgi network transport vesicle membrane
